Organism: Mus musculus
Source: Rat Genome Database disease ontology annotations
Evidence codes: IAGP association of genotype and phenotype

Genes annotated directly (1):
- Pkhd1 (polycystic kidney and hepatic disease 1): IAGP from MouseDO

Disease: Caroli syndrome
A syndrome that is characterized by the presence of associated congenital hepatic fibrosis and that is associated with autosomal recessive polycystic kidney disease.
Identifier: DOID:0081394
Synonyms: Caroli's syndrome
Parent terms: is a autosomal recessive disease; is a syndrome; is a hepatic vascular disease; is a bile duct disease; is a vein disease
